Organism: Drosophila melanogaster
Source: FlyEnrichr library GO Biological Process GeneRIF Predicted zscore
Set type: genes predicted for the term from their co-expression with genes already linked to it

Genes (13):
sub, Klp67A, polo, Gen, FLASH, ball, rept, BubR1, asl, CoRest, Caf1-55, Incenp, Ran

Gene list: centriole assembly (GO:0098534)
